# Cutis marmorata

Organism: Homo sapiens
Source: Human Phenotype Ontology gene annotations

A reticular discoloration of the skin with cyanotic (reddish-blue appearing) areas surrounding pale central areas due to dilation of capillary blood vessels and stagnation of blood within the vessels. Cutis marmorata generally occurs on the legs, arms and trunk and is often more severe in cold weather.

Genes with this phenotype in their diseases (77):
- PIK3CA (phosphatidylinositol-4,5-bisphosphate 3-kinase catalytic subunit alpha): Megalencephaly-capillary malformation-polymicrogyria syndrome (ORPHA:60040, frequent); megalencephaly-capillary malformation-polymicrogyria syndrome (OMIM:602501); CLOVES syndrome (ORPHA:140944, occasional)
- ABCC9 (ATP binding cassette subfamily C member 9): intellectual disability and myopathy syndrome (OMIM:619719, 6/6)
- UBAP2L (ubiquitin associated protein 2 like): neurodevelopmental disorder with impaired language, behavioral abnormalities, and dysmorphic facies (OMIM:620494, 2/2)
- MAT2A (methionine adenosyltransferase 2A): Familial thoracic aortic aneurysm and aortic dissection (ORPHA:91387, very frequent)
- RNASEH2C (ribonuclease H2 subunit C): Aicardi-Goutières syndrome (ORPHA:51, occasional)
- SAMHD1 (SAM and HD domain containing deoxynucleoside triphosphate triphosphohydrolase 1): Aicardi-Goutières syndrome (ORPHA:51, occasional)
- RAD21 (RAD21 cohesin complex component): Cornelia de Lange syndrome (ORPHA:199, frequent); Cornelia de Lange syndrome 4 (OMIM:614701, 1/2)
- ACTA2 (actin alpha 2, smooth muscle): Familial thoracic aortic aneurysm and aortic dissection (ORPHA:91387, very frequent)
- TREX1 (three prime repair exonuclease 1): Aicardi-Goutières syndrome (ORPHA:51, occasional)
- ADA2 (adenosine deaminase 2): Sneddon syndrome (ORPHA:820, very frequent); deficiency of adenosine deaminase 2 (OMIM:615688, 13/19); Sneddon syndrome (OMIM:182410)
- LSM11 (LSM11, U7 small nuclear RNA associated): Aicardi-Goutières syndrome (ORPHA:51, occasional)
- POLA1 (DNA polymerase alpha 1, catalytic subunit): X-linked reticulate pigmentary disorder (OMIM:301220, 3/14)
- LARP7 (La ribonucleoprotein 7, transcriptional regulator): Alazami syndrome (ORPHA:319671, frequent)
- PTBP1 (polypyrimidine tract binding protein 1): STAD syndrome (OMIM:621495, 1/1)
- AGXT (alanine--glyoxylate aminotransferase): primary hyperoxaluria type 1 (OMIM:259900)
- RBPJ (recombination signal binding protein for immunoglobulin kappa J region): Adams-Oliver syndrome (ORPHA:974, very frequent)
- LRRC8C (leucine rich repeat containing 8 VRAC subunit C): telangiectasia, impaired intellectual development, microcephaly, metaphyseal dysplasia, eye abnormalities, and short stature (OMIM:621056, 2/2)
- SMC1A (structural maintenance of chromosomes 1A): Cornelia de Lange syndrome (ORPHA:199, frequent); Cornelia de Lange syndrome 2 (OMIM:300590)
- HEY2 (hes related family bHLH transcription factor with YRPW motif 2): Familial thoracic aortic aneurysm and aortic dissection (ORPHA:91387, very frequent)
- MYLK (myosin light chain kinase): Familial thoracic aortic aneurysm and aortic dissection (ORPHA:91387, very frequent)
- HDAC8 (histone deacetylase 8): Cornelia de Lange syndrome (ORPHA:199, frequent); Cornelia de Lange syndrome 5 (OMIM:300882, 2/5)
- HEATR3 (HEAT repeat containing 3): Diamond-Blackfan anemia 21 (OMIM:620072, 1/6)
- RNU7-1 (RNA, U7 small nuclear 1): Aicardi-Goutières syndrome (ORPHA:51, occasional)
- CBS (cystathionine beta-synthase): classic homocystinuria (OMIM:236200)
- MED16 (mediator complex subunit 16): Guillouet-Gordon syndrome (OMIM:621220, 1/1)
- PTEN (phosphatase and tensin homolog): Bannayan-Riley-Ruvalcaba syndrome (ORPHA:109, occasional)
- RNASEH2B (ribonuclease H2 subunit B): Aicardi-Goutières syndrome (ORPHA:51, occasional)
- STING1 (stimulator of interferon response cGAMP interactor 1): STING-associated vasculopathy with onset in infancy (OMIM:615934, 6/6)
- SMAD2 (SMAD family member 2): Familial thoracic aortic aneurysm and aortic dissection (ORPHA:91387, very frequent)
- FOSL2 (FOS like 2, AP-1 transcription factor subunit): aplasia cutis-enamel dysplasia syndrome (OMIM:620789, 1/11)
- PTDSS1 (phosphatidylserine synthase 1): Lenz-Majewski hyperostotic dwarfism (OMIM:151050)
- ABL1 (ABL proto-oncogene 1, non-receptor tyrosine kinase): congenital heart defects and skeletal malformations syndrome (OMIM:617602, 2/6)
- PRKG1 (protein kinase cGMP-dependent 1): Familial thoracic aortic aneurysm and aortic dissection (ORPHA:91387, very frequent)
- MYH11 (myosin heavy chain 11): Familial aortic dissection (ORPHA:229, occasional); Familial thoracic aortic aneurysm and aortic dissection (ORPHA:91387, very frequent)
- RNASEH2A (ribonuclease H2 subunit A): Aicardi-Goutières syndrome (ORPHA:51, occasional)
- RPS6KA3 (ribosomal protein S6 kinase A3): Coffin-Lowry syndrome (OMIM:303600)
- ARHGAP31 (Rho GTPase activating protein 31): Adams-Oliver syndrome 1 (OMIM:100300); Adams-Oliver syndrome (ORPHA:974, very frequent)
- EOGT (EGF domain specific O-linked N-acetylglucosamine transferase): Adams-Oliver syndrome (ORPHA:974, very frequent); Adams-Oliver syndrome 4 (OMIM:615297, 1/5)
- ADAR (adenosine deaminase RNA specific): Aicardi-Goutières syndrome (ORPHA:51, occasional)
- AKT3 (AKT serine/threonine kinase 3): megalencephaly-polymicrogyria-polydactyly-hydrocephalus syndrome 2 (OMIM:615937)
- DDX11 (DEAD/H-box helicase 11): Warsaw breakage syndrome (OMIM:613398, 1/1)
- H4C3 (H4 clustered histone 3): Tessadori-van Haaften neurodevelopmental syndrome 1 (OMIM:619758, 1/3)
- THSD4 (thrombospondin type 1 domain containing 4): Familial thoracic aortic aneurysm and aortic dissection (ORPHA:91387, very frequent)
- SMC3 (structural maintenance of chromosomes 3): Cornelia de Lange syndrome (ORPHA:199, frequent); Cornelia de Lange syndrome 3 (OMIM:610759, 6/16)
- GNA11 (G protein subunit alpha 11): Cutis marmorata telangiectatica congenita (ORPHA:1556, very frequent)
- MFAP5 (microfibril associated protein 5): Familial thoracic aortic aneurysm and aortic dissection (ORPHA:91387, very frequent)
- TGFB3 (transforming growth factor beta 3): Familial thoracic aortic aneurysm and aortic dissection (ORPHA:91387, very frequent)
- CAV1 (caveolin 1): partial lipodystrophy, congenital cataracts, and neurodegeneration syndrome (OMIM:606721, 2/2)
- SMAD4 (SMAD family member 4): Familial thoracic aortic aneurysm and aortic dissection (ORPHA:91387, very frequent)
- EFEMP2 (EGF-like fibulin extracellular matrix protein 2): Familial thoracic aortic aneurysm and aortic dissection (ORPHA:91387, very frequent)
- SMAD3 (SMAD family member 3): Familial thoracic aortic aneurysm and aortic dissection (ORPHA:91387, very frequent)
- FTO (FTO alpha-ketoglutarate dependent dioxygenase): lethal polymalformative syndrome, Boissel type (OMIM:612938, 7/7)
- ARL6IP6 (ARF like GTPase 6 interacting protein 6): Cutis marmorata telangiectatica congenita (ORPHA:1556, very frequent)
- NFIX (nuclear factor I X): Malan overgrowth syndrome (OMIM:614753, 1/3)
- SOX18 (SRY-box transcription factor 18): Hypotrichosis-lymphedema-telangiectasia-renal defect syndrome (ORPHA:69735, frequent)
- BRD4 (bromodomain containing 4): Cornelia de Lange syndrome (ORPHA:199, frequent)
- ELN (elastin): Familial thoracic aortic aneurysm and aortic dissection (ORPHA:91387, very frequent)
- DOCK6 (dedicator of cytokinesis 6): Adams-Oliver syndrome (ORPHA:974, very frequent); Adams-Oliver syndrome 2 (OMIM:614219)
- NIPBL (NIPBL cohesin loading factor): Cornelia de Lange syndrome (ORPHA:199, frequent); Cornelia de Lange syndrome 1 (OMIM:122470, 4/6)
- TGFBR2 (transforming growth factor beta receptor 2): Familial thoracic aortic aneurysm and aortic dissection (ORPHA:91387, very frequent)
- DLL4 (delta like canonical Notch ligand 4): Adams-Oliver syndrome (ORPHA:974, very frequent); Adams-Oliver syndrome 6 (OMIM:616589, 2/23)
- STAG1 (STAG1 cohesin complex component): STAG1-related intellectual disability-facial dysmorphism-gastroesophageal reflux syndrome (ORPHA:502434, occasional)
- DHCR7 (7-dehydrocholesterol reductase): Smith-Lemli-Opitz syndrome (ORPHA:818, frequent)
- TGFB2 (transforming growth factor beta 2): Familial thoracic aortic aneurysm and aortic dissection (ORPHA:91387, very frequent)
- MYD88 (MYD88 innate immune signal transduction adaptor): Waldenström macroglobulinemia (ORPHA:33226, occasional)
- FOXE3 (forkhead box E3): Familial thoracic aortic aneurysm and aortic dissection (ORPHA:91387, very frequent)
- NOTCH1 (notch receptor 1): Adams-Oliver syndrome (ORPHA:974, very frequent)
- FBN1 (fibrillin 1): Familial thoracic aortic aneurysm and aortic dissection (ORPHA:91387, very frequent)
- LOX (lysyl oxidase): Familial thoracic aortic aneurysm and aortic dissection (ORPHA:91387, very frequent)
- NFIA (nuclear factor I A): brain malformations with or without urinary tract defects (OMIM:613735, 1/1); 1p31p32 microdeletion syndrome (ORPHA:401986, occasional)
- GUCY1A1 (guanylate cyclase 1 soluble subunit alpha 1): Moyamoya disease with early-onset achalasia (OMIM:615750, occasional); Moyamoya disease with early-onset achalasia (ORPHA:401945, occasional)
- MAU2 (MAU2 sister chromatid cohesion factor): Cornelia de Lange syndrome (ORPHA:199, frequent)
- RNF113A (ring finger protein 113A): trichothiodystrophy 5, nonphotosensitive (OMIM:300953)
- TGFBR1 (transforming growth factor beta receptor 1): Familial thoracic aortic aneurysm and aortic dissection (ORPHA:91387, very frequent)
- IFIH1 (interferon induced with helicase C domain 1): Aicardi-Goutières syndrome (ORPHA:51, occasional)
- FEM1B (fem-1 homolog B): neurodevelopmental disorder with behavioral, ear, and skeletal abnormalities (OMIM:621263, 1/1)
- ARID1B (AT-rich interaction domain 1B): Coffin-Siris syndrome 1 (OMIM:135900)

Identifier: HP:0000965
Parent terms: is a Vascular skin abnormality
